Organism: Homo sapiens
Source: miRecords validated targets

Validated targets (1):
- UBE2Q1 (ubiquitin conjugating enzyme E2 Q1): PMID 18684991

microRNA: hsa-miR-338-3p
